Organism: Homo sapiens
Source: Enrichr library Virus-Host PPI P-HIPSTer 2020
Set type: human proteins that interact, or are predicted to interact, with a virus or viral protein
Resource: http://phipster.org/

Genes (33):
STAT1, YWHAQ, H2AC4, VARS1, SFN, BAG3, TRIB3, YWHAB, HLA-C, YWHAZ, APP, NPM1, CDK2, EP300, CTNNB1, GRB2, YWHAG, UBD, YWHAE, TUBA1B, FN1, UBC, MACF1, H4C1, TCERG1,
CSNK2A1, PRPF40A, CHERP, SRC, H2BC21, YWHAH, H2AC7, MSN

Gene set: Human adenovirus 67 E2A DNA binding protein
